Organism: Homo sapiens
Source: Enrichr library Rummagene kinases
Set type: gene sets mined from supplementary tables of open-access papers
Resource: https://rummagene.com/

Genes (24):
AP1G1, C3, CTNNBIP1, DLG1, FOXP1, LILRA1, LILRA2, LILRA3, LILRA4, LILRA6, LILRB1, LILRB2, LILRB5, LYN, MSH6, PIK3CD, POU4F1, PRKCQ, RORC, SHH, STAT5B, TSC1, ZBTB16, ZMIZ1

Gene list: PMC6262310-Table 4.XLSX-miR-574-TGFBR2 TGFBR2
Study: PMC6262310
